Organism: Danio rerio
Source: FishEnrichr library KEGG 2019
Set type: genes taking part in a curated pathway

Genes (49):
afmid, aldh3a2a, tdo2a, tph1b, aldh8a1, gcdha, kyat3.2, cyp1a, tdo2b, acat1, aox6, kyat1, tph2, aoc1, ido1, gcdhb, aadat, dldh, tph1a, asmt, acat2, si:ch211-127i16.2, aanat2, aldh2.2, aldh2.1,
kynu, aldh3a1, ddc, acmsd, il4i1, dhtkd1, maoa, aldh16a1, ehhadh, haao, hadhaa, aox5, hadh, aldh3a2b, echs1, hadhab, cat, cyp1b1, aldh9a1b, dlst, aanat1, aldh9a1a.1, aldh7a1, kmo

Gene set: Tryptophan metabolism
